Gene list: PIP2(18:1(9Z)/18:0)
Species: Homo sapiens
Database: Harmonizome dataset HMDB Metabolites of Enzymes
Link: http://www.hmdb.ca/metabolites/HMDB10087
Set type: metabolite
Association: protein-metabolite associations by manual literature curation
Measurement: association by literature curation

Genes (80):
- PLCH1 (phospholipase C eta 1)
- PTDSS1 (phosphatidylserine synthase 1)
- PIP4P1 (phosphatidylinositol-4,5-bisphosphate 4-phosphatase 1)
- PITPNM3 (PITPNM family member 3)
- PITPNA (phosphatidylinositol transfer protein alpha)
- PLSCR4 (phospholipid scramblase 4)
- PIGY (phosphatidylinositol glycan anchor biosynthesis class Y)
- PIGS (phosphatidylinositol glycan anchor biosynthesis class S)
- PIGW (phosphatidylinositol glycan anchor biosynthesis class W)
- PIK3C3 (phosphatidylinositol 3-kinase catalytic subunit type 3)
- PIGH (phosphatidylinositol glycan anchor biosynthesis class H)
- PLCZ1 (phospholipase C zeta 1)
- ATP8B3 (ATPase phospholipid transporting 8B3)
- PLSCR3 (phospholipid scramblase 3)
- PIK3CG (phosphatidylinositol-4,5-bisphosphate 3-kinase catalytic subunit gamma)
- PIGM (phosphatidylinositol glycan anchor biosynthesis class M)
- PIGF (phosphatidylinositol glycan anchor biosynthesis class F)
- PIGU (phosphatidylinositol glycan anchor biosynthesis class U)
- PREX1 (phosphatidylinositol-3,4,5-trisphosphate dependent Rac exchange factor 1)
- PLSCR5 (phospholipid scramblase family member 5)
- ATP8B2 (ATPase phospholipid transporting 8B2)
- PITPNM2 (phosphatidylinositol transfer protein membrane associated 2)
- ATP8B4 (ATPase phospholipid transporting 8B4 (putative))
- ACAP1 (ArfGAP with coiled-coil, ankyrin repeat and PH domains 1)
- PIGZ (phosphatidylinositol glycan anchor biosynthesis class Z (Gwada blood group))
- ASAP1 (ArfGAP with SH3 domain, ankyrin repeat and PH domain 1)
- ATP8A2 (ATPase phospholipid transporting 8A2)
- PLCB2 (phospholipase C beta 2)
- PLSCR1 (phospholipid scramblase 1)
- ATP10A (ATPase phospholipid transporting 10A (putative))
- ATP8A1 (ATPase phospholipid transporting 8A1)
- CAVIN2 (caveolae associated protein 2)
- PIP4P2 (phosphatidylinositol-4,5-bisphosphate 4-phosphatase 2)
- PITPNM1 (phosphatidylinositol transfer protein membrane associated 1)
- PLCD4 (phospholipase C delta 4)
- PIGV (phosphatidylinositol glycan anchor biosynthesis class V)
- PIGA (phosphatidylinositol glycan anchor biosynthesis class A)
- PLCH2 (phospholipase C eta 2)
- PIGN (phosphatidylinositol glycan anchor biosynthesis class N)
- ATP11A (ATPase phospholipid transporting 11A)
- PLCXD2 (phosphatidylinositol specific phospholipase C X domain containing 2)
- PLA1A (phospholipase A1 member A)
- PLCG2 (phospholipase C gamma 2)
- ATP10D (ATPase phospholipid transporting 10D (putative))
- ATP8B1 (ATPase phospholipid transporting 8B1)
- PLCG1 (phospholipase C gamma 1)
- ATP11C (ATPase phospholipid transporting 11C (ATP11C blood group))
- INPP5D (inositol polyphosphate-5-phosphatase D)
- ATP9A (ATPase phospholipid transporting 9A)
- TPTE2 (transmembrane phosphoinositide 3-phosphatase and tensin homolog 2)
- PIGX (phosphatidylinositol glycan anchor biosynthesis class X)
- PIGB (phosphatidylinositol glycan anchor biosynthesis class B)
- PLCB1 (phospholipase C beta 1)
- PITPNC1 (phosphatidylinositol transfer protein cytoplasmic 1)
- PLTP (phospholipid transfer protein)
- INPPL1 (inositol polyphosphate phosphatase like 1)
- PIK3CA (phosphatidylinositol-4,5-bisphosphate 3-kinase catalytic subunit alpha)
- PTEN (phosphatase and tensin homolog)
- ATP11B (ATPase phospholipid transporting 11B (putative))
- PLCXD1 (phosphatidylinositol specific phospholipase C X domain containing 1)
- PIGG (phosphatidylinositol glycan anchor biosynthesis class G (EMM blood group))
- PIGT (phosphatidylinositol glycan anchor biosynthesis class T)
- PTDSS2 (phosphatidylserine synthase 2)
- PIK3CD (phosphatidylinositol-4,5-bisphosphate 3-kinase catalytic subunit delta)
- PIGC (phosphatidylinositol glycan anchor biosynthesis class C)
- PISD (phosphatidylserine decarboxylase)
- PIK3CB (phosphatidylinositol-4,5-bisphosphate 3-kinase catalytic subunit beta)
- PIGO (phosphatidylinositol glycan anchor biosynthesis class O)
- PIGL (phosphatidylinositol glycan anchor biosynthesis class L)
- PLSCR2 (phospholipid scramblase 2)
- ATP10B (ATPase phospholipid transporting 10B (putative))
- PLCD3 (phospholipase C delta 3)
- PLCD1 (phospholipase C delta 1)
- PITPNB (phosphatidylinositol transfer protein beta)
- PLCE1 (phospholipase C epsilon 1)
- PLEKHA8 (pleckstrin homology domain containing A8)
- PLCXD3 (phosphatidylinositol specific phospholipase C X domain containing 3)
- PLCB4 (phospholipase C beta 4)
- PLCB3 (phospholipase C beta 3)
- PIGQ (phosphatidylinositol glycan anchor biosynthesis class Q)
